Organism: Homo sapiens
Source: Enrichr library Jensen DISEASES
Set type: genes associated with a disease
Resource: http://diseases.jensenlab.org/

Genes (37):
IRX1, CCDC18-AS1, CALM1, LBX1-AS1, RFLNA, CERCAM, LINC00649, CALM2, NCMAP, MTNR1B, SPATA21, PRKCQ-AS1, RP11-727A23, CNPY2, ZNF354B, IL17RC, ILRUN, LBX1, TPH1, ADGRG6, MATN1, HGS, MID1IP1, IRX2, IRX4,
GAL3ST4, TOB2, C17orf67, MTNR1A, FGF22, DSCAM, SNTG1, TSLIG1, CALM3, BEND2, NAA60, ESR2

Gene list: Idiopathic scoliosis
